GO term: telomeric D-loop binding
Species: Macaca mulatta
Database: Gene Ontology annotations
Description: Binding to a telomeric D-loop. A telomeric D-loop is a three-stranded DNA displacement loop that forms at the site where the telomeric 3' single-stranded DNA overhang (formed of the repeat sequence TTAGGG in mammals) is tucked back inside the double-stranded component of telomeric DNA molecule, thus forming a t-loop or telomeric-loop and protecting the chromosome terminus.
Identifier: GO:0061821
Synonyms: telomeric Displacement-loop binding
Parent terms: is a D-loop DNA binding
Aspect: molecular function
Evidence codes: IEA electronic annotation

Genes annotated directly (3):
- POT1 (protection of telomeres 1): enables, IEA
- WRN (WRN RecQ like helicase): enables, IEA
- BLM (BLM RecQ like helicase): enables, IEA
